# peptidyl-arginine omega-N-methylation (GO:0035247)

Organism: Drosophila melanogaster
Source: FlyEnrichr library GO Biological Process 2018
Set type: genes annotated to a Gene Ontology biological process

Genes (9):
Art1, Art2, Art3, Art4, Art6, Art7, Art8, Art9, CG32152
